Shock
Homo sapiens, Harmonizome dataset CTD Gene-Disease Associations

Link: http://ctdbase.org/detail.go?type=disease&acc=MESH:D012769
Set type: disease
Association: gene-disease associations by manual literature curation
Measurement: association by literature curation

Genes (81):
- AVP (arginine vasopressin)
- SERPINB6 (serpin family B member 6)
- TNF (tumor necrosis factor)
- BAX (BCL2 associated X, apoptosis regulator)
- CASP3 (caspase 3)
- IL6 (interleukin 6)
- REN (renin)
- BCL2 (BCL2 apoptosis regulator)
- CAT (catalase)
- PRL (prolactin)
- FOS (Fos proto-oncogene, AP-1 transcription factor subunit)
- JUN (Jun proto-oncogene, AP-1 transcription factor subunit)
- SOD2 (superoxide dismutase 2)
- NOS2 (nitric oxide synthase 2)
- MAPK1 (mitogen-activated protein kinase 1)
- VEGFA (vascular endothelial growth factor A)
- NPPA (natriuretic peptide A)
- TGFB1 (transforming growth factor beta 1)
- NR3C1 (nuclear receptor subfamily 3 group C member 1)
- CYP3A4 (cytochrome P450 family 3 subfamily A member 4)
- ABCB1 (ATP binding cassette subfamily B member 1)
- EDN1 (endothelin 1)
- AGT (angiotensinogen)
- AKT1 (AKT serine/threonine kinase 1)
- CASP8 (caspase 8)
- MAPK3 (mitogen-activated protein kinase 3)
- NPPB (natriuretic peptide B)
- CCL2 (C-C motif chemokine ligand 2)
- CXCL8 (C-X-C motif chemokine ligand 8)
- RELA (RELA proto-oncogene, NF-kB subunit)
- IL1B (interleukin 1 beta)
- DDIT3 (DNA damage inducible transcript 3)
- IL4 (interleukin 4)
- TH (tyrosine hydroxylase)
- MAOA (monoamine oxidase A)
- SERPINE1 (serpin family E member 1)
- HMOX1 (heme oxygenase 1)
- FAS (Fas cell surface death receptor)
- IL1A (interleukin 1 alpha)
- DRD2 (dopamine receptor D2)
- CYP2D6 (cytochrome P450 family 2 subfamily D member 6 (gene/pseudogene))
- CASP9 (caspase 9)
- SLC22A2 (solute carrier family 22 member 2)
- MAPK8 (mitogen-activated protein kinase 8)
- CYP2C8 (cytochrome P450 family 2 subfamily C member 8)
- EGR2 (early growth response 2)
- PTGS2 (prostaglandin-endoperoxide synthase 2)
- NFKB1 (nuclear factor kappa B subunit 1)
- DBH (dopamine beta-hydroxylase)
- BCL2L1 (BCL2 like 1)
- EPO (erythropoietin)
- IFNG (interferon gamma)
- HIF1A (hypoxia inducible factor 1 subunit alpha)
- EGR1 (early growth response 1)
- NPY (neuropeptide Y)
- CCL3 (C-C motif chemokine ligand 3)
- SNCA (synuclein alpha)
- IGF1 (insulin like growth factor 1)
- PLG (plasminogen)
- NFKBIA (NFKB inhibitor alpha)
- CAMK2A (calcium/calmodulin dependent protein kinase II alpha)
- CYP2C9 (cytochrome P450 family 2 subfamily C member 9)
- INS (insulin)
- MYH7 (myosin heavy chain 7)
- GFAP (glial fibrillary acidic protein)
- SLC22A1 (solute carrier family 22 member 1)
- SOD1 (superoxide dismutase 1)
- HSPA5 (heat shock protein family A (Hsp70) member 5)
- ABCC3 (ATP binding cassette subfamily C member 3)
- IL10 (interleukin 10)
- VCAM1 (vascular cell adhesion molecule 1)
- CLU (clusterin)
- CYCS (cytochrome c, somatic)
- HTR3A (5-hydroxytryptamine receptor 3A)
- DUSP1 (dual specificity phosphatase 1)
- MAOB (monoamine oxidase B)
- ADRB1 (adrenoceptor beta 1)
- TAC1 (tachykinin precursor 1)
- TNFSF10 (TNF superfamily member 10)
- DRD1 (dopamine receptor D1)
- ABCB11 (ATP binding cassette subfamily B member 11)
